SMUG1 (Homo sapiens): relations recorded in curated interaction databases

SMUG1 interacts with APEX1 (BioGRID) [PMID 28986522]; C10orf55 (IntAct/BioGRID) [PMID 32296183]; CDC23 (IntAct/BioGRID) [PMID 26871637]; CRX (IntAct/BioGRID) [PMID 26871637]; CYSRT1 (IntAct/BioGRID) [PMID 32296183]; FAM222B (IntAct) [PMID 32296183]; GLYCTK (IntAct/BioGRID) [PMID 32296183]; GPS2 (IntAct/BioGRID) [PMID 32296183]; HNRNPF (IntAct/BioGRID) [PMID 32296183]; HNRNPH1 (BioGRID) [PMID 26760575]; INCA1 (IntAct/BioGRID) [PMID 32296183]; KCTD9 (IntAct/BioGRID) [PMID 32296183]; KLHDC7B (IntAct/BioGRID) [PMID 32296183]; KRTAP13-2 (IntAct/BioGRID) [PMID 32296183]; KRTAP15-1 (IntAct/BioGRID) [PMID 32296183]; KRTAP26-1 (IntAct/BioGRID) [PMID 32296183]; KRTAP6-2 (IntAct/BioGRID) [PMID 32296183]; KRTAP8-1 (IntAct/BioGRID) [PMID 32296183]; LMO2 (IntAct/BioGRID) [PMID 32296183]; LRRC41 (IntAct) [PMID 32296183]; LRRFIP2 (BioGRID) [PMID 33961781]; MGAT5B (BioGRID) [PMID 32296183]; NEDD8-MDP1 (BioGRID) [PMID 33961781]; NEK6 (IntAct/BioGRID) [PMID 32296183]; NOXA1 (IntAct/BioGRID) [PMID 32296183].
SMUG1 interacts with OPTN (IntAct) [PMID 32814053]; PATZ1 (IntAct) [PMID 32296183]; PEF1 (IntAct/BioGRID) [PMID 32296183]; PITX2 (IntAct) [PMID 32296183]; POGZ (IntAct) [PMID 32296183]; PRKAB2 (IntAct/BioGRID) [PMID 32296183]; PROP1 (IntAct/BioGRID) [PMID 32296183]; PRR13 (IntAct/BioGRID) [PMID 32296183]; PRR35 (IntAct/BioGRID) [PMID 32296183]; RBPMS (IntAct/BioGRID/HPRD) [PMID 16189514, 32296183]; SKIL (IntAct/BioGRID) [PMID 26871637]; SLC27A4 (BioGRID) [PMID 33961781]; SMARCD1 (IntAct/BioGRID) [PMID 32296183]; SPAG8 (IntAct/BioGRID) [PMID 32296183]; TCF7L2 (IntAct/BioGRID) [PMID 32296183]; TEKT5 (IntAct/BioGRID) [PMID 32296183]; TFG (IntAct/BioGRID) [PMID 32296183]; TIAL1 (IntAct) [PMID 32296183]; TRAPPC6A (IntAct/BioGRID) [PMID 32296183]; TRIM25 (BioGRID) [PMID 29117863]; TRIP13 (IntAct/BioGRID/HPRD) [PMID 16189514]; UNG (BioGRID) [PMID 22939629]; VAC14 (IntAct/BioGRID) [PMID 25416956, 29892012, 32296183]; VENTX (IntAct/BioGRID) [PMID 32296183]; XPO7 (IntAct) [PMID 29748336].
SMUG1 interacts with YPEL3 (BioGRID) [PMID 32296183]; ZIC1 (IntAct/BioGRID) [PMID 32296183]; ZNF318 (BioGRID) [PMID 33961781].